# XP-524

Organism: Homo sapiens
Source: Probes & Drugs

Targets (16):
- BAZ2A (bromodomain adjacent to zinc finger domain 2A): biochemical pActivity 5.46
- BRD1 (bromodomain containing 1): biochemical pActivity 5.11
- BRD2 (bromodomain containing 2): biochemical pActivity 9.24
- BRD3 (bromodomain containing 3): biochemical pActivity 9.47
- BRD4 (bromodomain containing 4): biochemical pActivity 9.48
- BRD8 (bromodomain containing 8): biochemical pActivity 5.31
- BRD9 (bromodomain containing 9): biochemical pActivity 5.46
- BRDT (bromodomain testis associated): biochemical pActivity 9.64
- BRPF1 (bromodomain and PHD finger containing 1): biochemical pActivity 6.44
- CECR2 (CECR2 histone acetyl-lysine reader): biochemical pActivity 5.22
- CREBBP (CREB binding lysine acetyltransferase): biochemical pActivity 6.96
- EP300 (EP300 lysine acetyltransferase): biochemical pActivity 7.43
- PBRM1 (polybromo 1): biochemical pActivity 5.21
- TAF1 (TATA-box binding protein associated factor 1): biochemical pActivity 8.04
- TAF1L (TATA-box binding protein associated factor 1 like): biochemical pActivity 7.36
- TRIM24 (tripartite motif containing 24): biochemical pActivity 5.36
